Organism: Mus musculus
Source: Gene Ontology annotations
Aspect: biological process
Evidence codes: IBA biological aspect of ancestor; IDA direct assay; IGI genetic interaction; IMP mutant phenotype; ISO sequence orthology

Genes annotated directly (7):
- Cst7 (cystatin F (leukocystatin)): acts upstream of or within, IMP PMID:28251676 | involved in, IBA
- Cx3cl1 (C-X3-C motif chemokine ligand 1): involved in, ISO
- Grn (granulin): involved in, IMP PMID:23041626
- Ldlr (low density lipoprotein receptor): involved in, IGI with UniProtKB:P05067, UniProtKB:P49768 (occurs in cerebral cortex; occurs in hippocampal formation) PMID:20005821
- Nr1d1 (nuclear receptor subfamily 1, group D, member 1): involved in, IMP PMID:30792350
- Syt11 (synaptotagmin XI): involved in, IDA PMID:28686317
- Tafa3 (TAFA chemokine like family member 3): acts upstream of or within, IDA (occurs in M1 macrophage) PMID:25595455 | involved in, IBA

GO term: negative regulation of microglial cell activation
Any process that stops, prevents or reduces the frequency, rate or extent of microglial cell activation.
Identifier: GO:1903979
Synonyms: down regulation of microglial cell activation; down-regulation of microglial cell activation; downregulation of microglial cell activation
Parent terms: is a negative regulation of macrophage activation; is a negative regulation of neuroinflammatory response; is a regulation of microglial cell activation
Regulates: negatively regulates microglial cell activation
